# Abnormal Dendritic Cell Chemotaxis MP:0010740

Organism: Mus musculus
Source: Enrichr library MGI Mammalian Phenotype Level 4 2024
Set type: genes associated with a phenotype
Resource: http://www.informatics.jax.org/

Genes (10):
- Fscn1 (fascin actin-bundling protein 1)
- Ifng (interferon gamma)
- Ccr2 (C-C motif chemokine receptor 2)
- CCL13
- Flt3l (FMS-like tyrosine kinase 3 ligand)
- Hpse (heparanase)
- Ccrl2 (C-C motif chemokine receptor-like 2)
- Ccr7 (C-C motif chemokine receptor 7)
- Plcg2 (phospholipase C, gamma 2)
- Marco (macrophage receptor with collagenous structure)
